GO term: peptidyl-prolyl cis-trans isomerase activity
Species: Pseudomonas aeruginosa PAO1
Database: Gene Ontology annotations
Description: Catalysis of the reaction: peptidyl-proline (omega=180) = peptidyl-proline (omega=0).
Identifier: GO:0003755
Synonyms: cis-trans proline isomerase activity
Parent terms: is a cis-trans isomerase activity; is a catalytic activity, acting on a protein
Aspect: molecular function
Evidence codes: IBA biological aspect of ancestor; IEA electronic annotation

Genes annotated directly: enables, IEA; IBA (12):
- fklB (peptidyl-prolyl cis-trans isomerase FklB)
- surA (chaperone SurA)
- PA3717 (FkbP-type peptidyl-prolyl cis-trans isomerase)
- PA4558 (FkbP-type peptidyl-prolyl cis-trans isomerase)
- ppiB (peptidyl-prolyl cis-trans isomerase B)
- PA3262 (FkbP-type peptidyl-prolyl cis-trans isomerase)
- ppiC2 (peptidyl-prolyl cis-trans isomerase C2)
- PA5254 (FkbP-type peptidyl-prolyl cis-trans isomerase)
- slyD (peptidyl-prolyl cis-trans isomerase SlyD)
- ppiC1 (peptidyl-prolyl cis-trans isomerase C1)
- tig (trigger factor)
- ppiA (peptidyl-prolyl cis-trans isomerase A)

Genes annotated directly: enables, IEA (4):
PA0027 PA0699 ppiD PA3871
